Organism: Schizosaccharomyces pombe
Source: Gene Ontology annotations
Aspect: cellular component
Evidence codes: IBA biological aspect of ancestor; IC inferred by curator; IDA direct assay; IEA electronic annotation; ISO sequence orthology; TAS traceable author statement

Genes annotated directly (41):
- abp1 (cofilin/tropomyosin family protein abp1): is active in, IDA PMID:11231572; IDA PMID:20587778
- acp1 (F-actin-capping protein alpha subunit): is active in, IDA PMID:16866873; IBA | located in, IEA
- acp2 (F-actin-capping protein beta subunit acp2): is active in, IDA PMID:14602073; IDA (existence overlaps meiotic cell cycle phase) PMID:15743909; IDA (existence overlaps mitotic cell cycle phase) PMID:15743909; IDA PMID:16866873; 1 more | located in, IEA
- act1 (actin): is active in, IDA PMID:20587778
- adf1 (cofilin): is active in, IDA PMID:16467379; IDA PMID:22024167; IBA
- app1: is active in, IBA
- arc1 (ARP2/3 actin-organizing complex WD repeat subunit Sop2): is active in, IC PMID:18640983 | located in, IEA
- arc2 (ARP2/3 actin-organizing complex subunit Arc34): is active in, IC PMID:18640983 | located in, IEA
- arc3 (ARP2/3 actin-organizing complex subunit Arc21): is active in, IDA PMID:18640983; IDA PMID:21449051 | located in, IEA
- arc4 (ARP2/3 actin-organizing complex subunit Arc4): is active in, IC PMID:18640983 | located in, IEA
- arc5 (ARP2/3 actin-organizing complex subunit Arc5): is active in, IDA PMID:12214236; IDA PMID:16087707; IDA PMID:20587778; IDA PMID:21620704 | located in, IEA
- arp2 (ARP2/3 actin-organizing complex actin-related protein subunit Arp2): is active in, IDA PMID:10588653; IDA PMID:18640983; IDA PMID:20587778 | located in, IEA
- arp3 (ARP2/3 actin-organizing complex actin-related protein subunit Arp3): is active in, IDA PMID:20587778; IDA PMID:8978671; IDA PMID:9765059; IBA | located in, IEA
- bzz1 (diacylglycerol-binding protein Bzz1): is active in, IDA (existence overlaps mitotic M phase) PMID:21885283; IDA (existence overlaps mitotic interphase) PMID:21885283; IBA | located in, IEA
- cdc15 (F-BAR domain protein Cdc15): is active in, IDA (existence overlaps mitotic interphase) PMID:14602073; IDA (existence overlaps mitotic interphase) PMID:21885283
- cdc3 (profilin): is active in, TAS PMID:8978670
- cdc8 (tropomyosin): is active in, IDA PMID:1436080
- chc1 (clathrin heavy chain Chc1): is active in, IDA PMID:20587778; IBA
- clc1 (clathrin light chain Clc1): is active in, IDA PMID:20587778
- crn1 (coronin Crn1): is active in, IDA PMID:11231572; IDA PMID:20587778 | located in, IEA
- dip1 (endocytosis protein Dip1): is active in, IDA PMID:21620704; IBA
- end3: is active in, ISO | located in, IEA
- end4 (clathrin adaptor End4): is active in, IDA PMID:20587778; IBA
- ent1 (epsin): is active in, IDA PMID:15659877
- fim1 (fimbrin): is active in, IDA (existence overlaps meiotic cell cycle phase) PMID:11294907; IDA (existence overlaps mitotic cell cycle phase) PMID:11294907; IDA PMID:11694585; IDA PMID:20587778; 1 more | located in, IEA
- gmf1 (actin regulatory protein gmf1): is active in, IDA PMID:20517925; IBA | located in, IEA
- hob1 (BAR adaptor protein Hob1): is active in, IDA PMID:15615784; IBA | located in, IEA
- hob3 (BAR adaptor protein Hob3): is active in, IBA
- lsb4: is active in, ISO; IBA
- lsb5 (protein lsb5): is active in, IBA
- myo1 (myosin I myo1): is active in, IDA PMID:11076964; IDA PMID:16087707; IDA (existence overlaps mitotic M phase; part of medial cortex) PMID:16864655; IDA (existence overlaps mitotic interphase; part of cell cortex of cell tip) PMID:16864655; 3 more | located in, IEA
- myo52 (myosin type V): is active in, IDA PMID:23051734
- nak1 (PAK-like kinase Nak1): is active in, IDA PMID:15731009
- pan1: is active in, IDA PMID:20587778 | located in, IEA
- shd1 (Sla1 family protein Shd1): is active in, IDA PMID:21620704; IBA | located in, IEA
- SPOM_SPBC19C2.10 (BAR adaptor protein): is active in, IC
- stg1 (SM22/transgelin-like actin-modulating protein Stg1): is active in, IDA PMID:16256112
- syp1 (cytoskeletal protein Syp1): is active in, IDA (existence overlaps mitotic M phase) PMID:21885283; IDA (existence overlaps mitotic interphase) PMID:21885283
- twf1 (twinfilin): is active in, IDA PMID:15743909; IDA PMID:20587778
- vrp1 (verprolin): is active in, IDA (existence overlaps mitotic interphase) PMID:12939254; IDA PMID:16087707; IDA PMID:20587778
- wsp1 (actin assembly factor): is active in, IDA PMID:15615784; IDA PMID:16087707; IDA (existence overlaps mitotic M phase; part of medial cortex) PMID:16864655; IDA (existence overlaps mitotic interphase; part of cell cortex of cell tip) PMID:16864655; 2 more | located in, IEA

Genes annotated directly: is active in, ISO (10):
- aip1
- bbc1 (SH3 domain-containing protein)
- ede1
- inp53 (inositol polyphosphate phosphatase)
- ppk29 (Ark1/Prk1 family protein kinase Ppk29)
- ppk30 (Ark1/Prk1 family protein kinase Ppk30)
- ppk38 (Ark1/Prk1 family protein kinase Ppk38)
- rga7 (Rho-type GTPase-activating protein Rga7)
- ucp3 (GTPase-activating protein Ucp3)
- yap18 (ENTH/VHS domain protein)

Shown not to apply (3):
- cmk2 (MAPK-activated protein kinase Cmk2): is active in, IDA PMID:12135745
- dnm1 (dynamin-related GTPase Dnm1): is active in, IDA PMID:20587778
- vps1 (dynamin family protein Vps1): is active in, IDA PMID:20587778

GO term: actin cortical patch
An endocytic patch that consists of an actin-containing structure found at the plasma membrane in cells; formed of networks of branched actin filaments that lie just beneath the plasma membrane and assemble, move, and disassemble rapidly. An example of this is the actin cortical patch found in Saccharomyces cerevisiae.
Identifier: GO:0030479
Synonyms: actin patch
Parent terms: is a endocytic patch; part of cortical actin cytoskeleton
